# EIF2AK1

Organism: Homo sapiens
Source: Harmonizome dataset KEA Substrates of Kinases
Set type: kinase
Association: substrate-kinase associations from low-throughput or high-throughput phosphoproteomics data
Measurement: association by data aggregation

eukaryotic translation initiation factor 2-alpha kinase 1. The protein encoded by this gene acts at the level of translation initiation to downregulate protein synthesis in response to stress. The encoded protein is a kinase that can be inactivated by hemin. Two transcript variants encoding different isoforms have been found for this gene. [provided by RefSeq, Aug 2008] (NCBI Entrez Gene Database, 27102)

Genes (2):
EIF2AK1 EIF2S1

Link: http://www.ncbi.nlm.nih.gov/gene/27102
